Organism: Mus musculus (genes given as human orthologs)
Source: Harmonizome dataset MPO Gene-Phenotype Associations
Set type: phenotype
Association: gene-phenotype associations from phenotyping studies of knockout mice
Measurement: association by various assays depending on phenotype

Genes (11):
CKMT2, TPH1, RAF1, MUS81, APOE, RBM20, KLK3, AKAP12, MYBPC3, GIPC1, ELN

Gene set: abnormal cardiac stroke volume
anomaly in the volume of blood pushed into the aorta with each beat of the heart (Mammalian Phenotype Ontology, MP_0000304)
Link: http://www.informatics.jax.org/searches/Phat.cgi?id=MP:0000304
